Organism: Mus musculus
Source: MSigDB 2026.2.Mm, Mammalian Phenotype Ontology

Members (5):
Aldh1a2, Bmp4, Calr, Flrt3, Myh10

Set: MP_FAILURE_OF_VENTRAL_BODY_WALL_CLOSURE
failure of the lateral body wall folds (a combination of mesoderm and ectoderm arising on each side of the embryo) to progress ventrally and meet in the midline and/or fuse to close the ventral body wall; normally, this closure is aided by growth of the head and tail folds that cause the embryo to curve into the fetal position and is complete except in the region of the connecting stalk (future umbilical cord); if closure fails, ventral body wall defects occur in the thorax, abdomen, and pelvis and involve the heart (ectopia cordis), abdominal viscera (gastroschisis), and/or urogenital organs (bladder or cloacal exstrophy), depending upon the location and size of the abnormality
Exact source: MP:0013283
